GO term: protein K27-linked deubiquitination
Species: Bos taurus
Database: Gene Ontology annotations
Description: A protein deubiquitination process in which a K27-linked ubiquitin chain, i.e. a polymer of ubiquitin formed by linkages between lysine residues at position 27 of the ubiquitin monomers, is removed from a protein.
Identifier: GO:1990167
Parent terms: is a protein deubiquitination
Aspect: biological process
Evidence codes: IEA electronic annotation; ISS sequence or structural similarity

Genes annotated directly (4):
- A0AAF6Z7L1: involved in, IEA
- OTUD6A (OTU deubiquitinase 6A): involved in, IEA
- USP15 (ubiquitin specific peptidase 15): involved in, ISS
- YOD1 (YOD1 deubiquitinase): involved in, ISS
